MAF (MAF bZIP transcription factor)
Homo sapiens, ChEA3 tissue library, fibroblast

Content: genes co-expressed with the factor in samples of this tissue

Co-expressed genes (300):
RP11-38C17.1, MEAF6P1, RPS12P2, ATP6V1G1P4, ZNF771, ST13P11, KRT18P45, INS-IGF2, RP11-752P2.1, IGKV1OR2-1, XXBAC-BPG170G13.31, GAGE12B, KRT18P49, SOSTDC1, RP11-403P17.5, RP11-1012A1.7, DDX11L16, MRPS21P6, STAT2, OSR2, CYYR1, CENPBD2P, RP11-463M14.1, LUM, AC009474.2,
AP5S1, RP13-15M17.1, HNMT, PTEN, PIP4P1, RP11-1079K10.1, DPYSL2, RPL7P12, SHOX2, OLFML1, RBM22, HPSE2, ALMS1P1, RPL21P24, IFI16, CFD, PTGR3, TWIST1, FAIM2, HTR3E, RAP2B, IFITM2, TBL1XR1, OR7E14P, CARD9,
KB-1247B1.1, TAS2R10, RPS16P9, KLLN, DENND10, CSNK1A1, RP11-366L18.1, EEF1GP1, IGFL2, RUNX1T1, BRD7P1, RNASE4, MBL1P, PRXL2C, ARID5B, FAM20A, RP11-484L7.1, PPP1CB, ARL15, FNIP1, RPL39P34, RP1-190J20.2, CD37, FOS, BICC1,
PHACTR1, HLA-DQB2, CCN6, ZDHHC8BP, SMARCA2, N4BP2L1, TSHZ1, SERPING1, EGFL6, RP11-288E14.2, BNIP3L, CTSO, ANKRD29, DCUN1D4, RPL12P47, MARCKS, CXCL14, APCDD1, NUPR1, EIF1P7, CD40, HACD4, DCSTAMP, SEC22B, SLC26A7,
FOXF2, C1RL, CTD-2583A14.10, BIN3, TCEA3, PLA2R1, AC243756.1, PARP9, KCP, PABPC3, PLXNC1, TAPBP, RP11-111F16.2, RP11-137J7.3, MXI1, RP11-64K7.1, CREBRF, FYCO1, LSP1, FXN, RPS4Y1, RP11-9D8.1, CLEC2D, MASP1, TLK1,
MRPL30P1, ACKR3, SECTM1, GAPDHP71, RP11-179H18.5, SLC66A1LP, ECM2, SERF2, SELENOP, PIN4, C1R, RPSAP53, PRDM1, CYP51A1, NFIA, ARL6IP5, HSPB3, ENKD1, BOC, RAB9A, GABPB1, YPEL2, CXCL16, TRA2A, RP11-118F2.2,
PKIG, RP11-85G20.2, MORF4L1, SESN3, RSPH10B2, HSD17B7P2, CBX3P3, RPL27AP, MAB21L1, PTPRN2, RP11-7F17.1, GPR26, CLIC5, MRPS36P1, DCN, IL1R1, HECA, CLEC4C, RSPH10B, RPL7P37, ZFP36L2, RPL36AP51, PXK, CPB1, CEBPD,
PDPN, GUCY1B1, NUDT3, SETBP1, TRPS1, LRTM1, PCMTD2, RP11-466F5.6, RP11-76H14.2, TCF7L2, JSRP1, SGCE, PTPN13, BP-21264C1.1, AC006386.1, AC012005.1, ERO1A, TMEM150C, TRPV1, CHP1, EEF1A1P2, PNRC1, GRID1, NUDCD2, NAA38,
RP11-196I18.3, EPSTI1, TMEM98, CYP7B1, SLC6A16, GRM7, RP11-247I13.3, SMOC2, TCP11L2, ADGRD1, TCF4, HBP1, NDN, RGS16, MCMDC2, GABRG3, CELF2, TASL, ENPP2, C2, KCND3, RP11-4K3__A.3, STOM, RPSAP7, AC018738.2,
ACOT13, CNP, RP11-353H3.1, ATXN1, SMIM11, SDHAF4, TPO, PPIC, IFITM3, ARNT, RP11-57G10.1, HOXA10, CAMLG, RP11-597D13.7, SLC30A4, HERPUD2, GRIA1, FGD5, RP11-762I7.5, SPDYE17, JAK3, SLC10A6, PLXDC1, MAP7D3, FAM162A,
ANKRD26, GCNT4, NR1I3, PLEKHA4, ODCP, BMP8A, MIER1, UQCRB, REV3L, BDH2, KRT18P43, AC006499.3, Z97634.3, RP11-347H15.5, DIPK2A, TMEM52B, CALM2P4, TMEM14A, C6orf62, CABCOCO1, B2M, BTBD16, RP11-903H12.5, TRIM7, CDKN1C,
PHYHD1, TBX15, PNPLA4, AC079834.1, CXCL12, SLC39A2, EIF2S3, PDCD4, CDC42P3, IFITM1, SLC24A2, RP11-378J18.6, CACNB4, CTD-2521M24.13, BAG2, AK9, PDS5B, VSIR, FAM117B, FTLP2, SH3BP2, EPHA7, LYST, RP11-78H18.2, ACER1
